# pseudopodium organization

Organism: Canis lupus familiaris
Source: Gene Ontology annotations
Aspect: biological process
Evidence codes: IEA electronic annotation

A process that is carried out at the cellular level which results in the assembly, arrangement of constituent parts, or disassembly of a pseudopodium, a temporary protrusion or retractile process of a cell, associated with cellular movement.

Genes annotated directly (1):
- RAB25 (RAB25, member RAS oncogene family): involved in, IEA

Further genes annotated to more specific terms (1):
- SRGAP2 (SLIT-ROBO Rho GTPase activating protein 2)

Identifier: GO:0031268
Synonyms: pseudopodium organisation
Parent terms: is a plasma membrane bounded cell projection organization
Child terms with annotated genes: pseudopodium assembly (1)
